fused podocyte foot processes
Mus musculus (genes given as human orthologs), Harmonizome dataset MPO Gene-Phenotype Associations

coalescence of the footlike extension of podocytes that interdigitate with one another to form the walls of the glomerular capillaries (Mammalian Phenotype Ontology, MP_0008139)

Link: http://www.informatics.jax.org/searches/Phat.cgi?id=MP:0008139
Set type: phenotype
Association: gene-phenotype associations from phenotyping studies of knockout mice
Measurement: association by various assays depending on phenotype

Genes (9):
ADIPOQ, FAT1, GDNF, GNE, LAMB2, MAFB, MPV17, NPHS1, TAL1
